# transmembrane receptor protein tyrosine phosphatase activity

Organism: Sus scrofa
Source: Gene Ontology annotations
Aspect: molecular function
Evidence codes: IEA electronic annotation

Combining with a signal and transmitting the signal from one side of the membrane to the other to initiate a change in cell activity by catalysis of the reaction: protein tyrosine phosphate + H2O = protein tyrosine + phosphate.

Genes annotated directly: enables, IEA (4):
PTPRM PTPN6 PTPRC PTPRT

Identifier: GO:0005001
Parent terms: is a protein tyrosine phosphatase activity; is a transmembrane receptor protein phosphatase activity
